Gene set: MP:0003873 pharyngeal arch hypoplasia
Species: Mus musculus
Database: Enrichr library MGI Mammalian Phenotype 2017
Set type: genes associated with a phenotype

Genes (10):
- Kif3a (kinesin family member 3A)
- Gtf2ird1 (general transcription factor II I repeat domain-containing 1)
- Aldh1a2 (aldehyde dehydrogenase family 1, subfamily A2)
- Gng5 (G protein subunit gamma 5)
- Gtf2i (general transcription factor II I)
- Mecom (MDS1 and EVI1 complex locus)
- Mycn (Mycn proto-oncogene, bHLH transcription factor)
- Vegfa (vascular endothelial growth factor A)
- Tdg (thymine DNA glycosylase)
- Foxo1 (forkhead box O1)
